Organism: Homo sapiens
Source: Harmonizome dataset Pathway Commons Protein-Protein Interactions (part 2 of 2)
Set type: interacting protein
Association: protein-protein associations from low-throughput or high-throughput protein-protein interaction data
Measurement: association by data aggregation

Genes, continued:
MRTO4, MSH2, MSH3, MSH6, MSI2, MSN, MTA1, MTA2, MTA3, MTAP, MTDH, MTFMT, MTHFD1, MTHFD1L, MTHFD2, MTOR, MTPN, MTREX, MTX1, MVB12A, MVP, MX1, MYB, MYBBP1A, MYC,
MYCBP2, MYH10, MYH11, MYH14, MYH9, MYL12A, MYL12B, MYL4, MYL6, MYL6B, MYO15B, MYO18A, MYO1B, MYO1C, MYO1D, MYO1E, MYO1F, MYO5C, MYO6, MYO7B, MYO9A, MYO9B, MYOCD, MYOF, MYPN,
NAA10, NAA15, NAA38, NAAA, NACA, NACC1, NADSYN1, NAGLU, NAP1L1, NAP1L4, NAPA, NAPG, NARF, NARS1, NARS2, NASP, NAT10, NBN, NBR1, NCAPD2, NCAPD3, NCAPG, NCAPH, NCBP1, NCKAP1,
NCKAP1L, NCLN, NCOA5, NCOR1, NCOR2, NCSTN, NDC80, NDN, NDUFA13, NDUFA5, NDUFA8, NDUFAF3, NDUFAF4, NDUFS1, NDUFS2, NDUFS3, NDUFS7, NEDD1, NEDD4, NEDD8, NEK1, NEK6, NEK9, NELFA, NELFB,
NELFCD, NELFE, NEU1, NF1, NF2, NFATC2IP, NFIC, NFKB1, NFKB2, NHERF1, NIBAN1, NIBAN2, NIF3L1, NINL, NIP7, NIPBL, NIPSNAP1, NIPSNAP2, NKIRAS2, NKTR, NLK, NLN, NLRX1, NME1, NME2,
NMT1, NOA1, NOB1, NOC2L, NOC3L, NOC4L, NOLC1, NOM1, NOMO1, NOMO3, NONO, NOP10, NOP14, NOP16, NOP2, NOP53, NOP56, NOP58, NOP9, NOTCH1, NOTCH3, NPEPPS, NPLOC4, NPM1, NQO2,
NR2C1, NR2C2, NR2F2, NR2F6, NR3C1, NR4A1, NR4A3, NRAS, NRBP1, NRDC, NRF1, NRG1, NSD2, NSDHL, NSF, NSL1, NSMAF, NSMCE3, NSRP1, NSUN2, NSUN5, NTPCR, NUAK1, NUCLEOLIN, NUDC,
NUDT1, NUDT21, NUDT4, NUF2, NUFIP2, NUMA1, NUP107, NUP133, NUP153, NUP155, NUP188, NUP205, NUP210, NUP214, NUP37, NUP50, NUP88, NUP93, NUP98, NUSAP1, NXF1, OAT, OCIAD2, OGDH, OGDHL,
OGT, OLA1, OPA1, OPLAH, ORC2, ORC3, OSBP, OSBPL10, OSBPL11, OSBPL3, OSBPL8, OSGEP, OTUB1, OTULINL, OXSR1, P4HA1, P4HB, PABPC1, PABPC3, PABPC4, PABPN1, PACS1, PACSIN2, PAFAH1B3, PAICS,
PAIP2, PAK1, PAK2, PAK4, PAK5, PARP1, PARP2, PARP4, PARVA, PARVB, PAX3, PAXIP1, PBRM1, PBXIP1, PC, PCBP1, PCBP2, PCCA, PCCB, PCF11, PCGF2, PCK2, PCLO, PCM1, PCMT1,
PCNA, PCNT, PCTP, PCYOX1, PDCD10, PDCD4, PDCD6, PDCD6IP, PDE4D, PDF, PDHA1, PDHB, PDIA3, PDIA4, PDIA6, PDLIM7, PDPK1, PDS5A, PDS5B, PDXK, PDZD8, PEBP1, PECR, PEF1, PEG10,
PEG3, PELO, PELP1, PES1, PFDN2, PFDN5, PFKFB2, PFKFB3, PFKL, PFKM, PFKP, PFN1, PFN2, PGAM1, PGAM5, PGAP1, PGD, PGK1, PGM2, PGRMC1, PGRMC2, PHACTR4, PHB1, PHB2, PHF5A,
PHGDH, PHKA2, PHKG2, PHLDA2, PHLDA3, PHLDB1, PI4KA, PICALM, PICK1, PIGK, PIGS, PIK3C2A, PIK3C2B, PIK3C3, PIK3R1, PIK3R4, PIKFYVE, PIM1, PIN1, PIP, PIP4K2A, PIP4K2C, PITPNA, PITPNB, PITPNM1,
PKLR, PKM, PKN1, PKN2, PKP1, PKP3, PLA2G4A, PLA2G4B, PLAA, PLCB3, PLCD3, PLEC, PLEK2, PLEKHA1, PLEKHA2, PLEKHA5, PLEKHA7, PLEKHF2, PLEKHG3, PLEKHH1, PLIN3, PLK1, PLLP, PLOD1, PLOD3,
PLRG1, PLS1, PLS3, PLXNB2, PMF1, PML, PMM1, PMVK, PNKD, PNN, PNO1, PNP, PNPLA6, POFUT2, POGK, POGZ, POLD1, POLD2, POLD3, POLDIP2, POLDIP3, POLE, POLG, POLR1A, POLR1B,
POLR1C, POLR1F, POLR1G, POLR2A, POLR2B, POLR2C, POLR2D, POLR2E, POLR2H, POLR2I, POLR3A, POLR3C, POLR3D, POLR3E, POLRMT, POP1, POP4, POP5, POTEE, POTEKP, POU5F1, PPA1, PPA2, PPFIA1, PPIA,
PPIB, PPID, PPIG, PPIH, PPIL4, PPL, PPM1A, PPM1B, PPM1D, PPP1CA, PPP1CB, PPP1CC, PPP1R10, PPP1R12A, PPP1R7, PPP1R9B, PPP2CA, PPP2CB, PPP2R1A, PPP2R1B, PPP2R2A, PPP2R2B, PPP2R2D, PPP2R5A, PPP2R5C,
PPP2R5E, PPP3CB, PPP4C, PPP4R3A, PPP4R3B, PPP5C, PPP6C, PPP6R3, PPT1, PRAF2, PRCC, PRDX1, PRDX2, PRDX3, PRDX4, PRDX6, PRKAA1, PRKAA2, PRKAB1, PRKAB2, PRKACA, PRKACB, PRKAG1, PRKAG2, PRKAR2A,
PRKCA, PRKCD, PRKCG, PRKCI, PRKCSH, PRKDC, PRMT1, PRMT5, PRP4K, PRPF19, PRPF3, PRPF31, PRPF38B, PRPF39, PRPF4, PRPF40A, PRPF6, PRPF8, PRPH, PRPS2, PRR14, PRR4, PRRC1, PRRC2A, PRRC2C,
PRSS1, PRXL2A, PSAP, PSD4, PSEN1, PSIP1, PSMA1, PSMA2, PSMA3, PSMA4, PSMA5, PSMA6, PSMA7, PSMB1, PSMB2, PSMB3, PSMB4, PSMB5, PSMB6, PSMB7, PSMC1, PSMC2, PSMC3, PSMC4, PSMC5,
PSMC6, PSMD1, PSMD11, PSMD12, PSMD13, PSMD14, PSMD2, PSMD3, PSMD4, PSMD6, PSMD7, PSMD9, PSME3, PSME4, PSPC1, PSTPIP2, PTBP1, PTBP2, PTBP3, PTCD3, PTER, PTGES2, PTGES3, PTGFRN, PTK2,
PTK2B, PTOV1, PTP4A1, PTPN1, PTPN11, PTPN14, PTPN6, PTPN9, PTRH2, PUF60, PUM1, PUM2, PUM3, PURA, PUS1, PUS7, PUS7L, PWP1, PYCR2, PYCR3, PYGB, PYGL, QARS, R3HCC1, RAB10,
RAB11A, RAB11B, RAB11FIP5, RAB13, RAB14, RAB15, RAB17, RAB18, RAB19, RAB1A, RAB1B, RAB20, RAB21, RAB23, RAB25, RAB2A, RAB33B, RAB35, RAB3GAP1, RAB3GAP2, RAB43, RAB4A, RAB5A, RAB5B, RAB5C,
RAB6A, RAB7A, RAB8A, RAB9A, RABAC1, RABEP1, RABL2A, RABL3, RABL6, RAC1, RAC2, RACGAP1, RACK1, RAD18, RAD21, RAD23A, RAD23B, RAD50, RAE1, RAF1, RAI14, RALA, RALB, RALY, RAN,
RANBP1, RANBP17, RANBP2, RANBP6, RANBP9, RANGAP1, RAP1A, RAP1B, RAP1GDS1, RAP2B, RAP2C, RAPGEF4, RARS1, RARS2, RASAL3, RASL11A, RASSF1, RASSF5, RAVER1, RB1, RBAK, RBBP4, RBBP5, RBBP6, RBBP7,
RBM10, RBM12, RBM12B, RBM14, RBM15, RBM15B, RBM17, RBM19, RBM22, RBM25, RBM26, RBM27, RBM28, RBM3, RBM34, RBM39, RBM4, RBM42, RBM45, RBM4B, RBM7, RBMX, RBMXL1, RBMXL2, RBSN,
RBX1, RCBTB1, RCC1, RCC2, RCN1, RCN2, RCOR1, RDH11, RDH13, RDX, RECQL, RECQL4, REPS1, RFC1, RFC2, RFC3, RFC4, RFC5, RFT1, RFX1, RFX5, RHBDD2, RHEB, RHOA, RHOC,
RHOF, RHOG, RHOT1, RHOT2, RIC8A, RIF1, RIGI, RIMS1, RIN1, RING1, RINT1, RIOK1, RLF, RMND1, RNF130, RNF17, RNF2, RNF32-DT, RNF4, RNF8, RNGTT, RNH1, RNMT, RNPEP, RNPS1,
RO60, ROCK1, ROCK2, RPA1, RPA2, RPA3, RPL10, RPL10A, RPL10L, RPL11, RPL12, RPL13, RPL13A, RPL14, RPL15, RPL17, RPL18, RPL18A, RPL19, RPL21, RPL22, RPL23, RPL23A, RPL24, RPL26,
RPL26L1, RPL27, RPL27A, RPL28, RPL29, RPL3, RPL30, RPL31, RPL32, RPL34, RPL35, RPL35A, RPL36, RPL36A, RPL37, RPL37A, RPL38, RPL4, RPL5, RPL6, RPL7, RPL7A, RPL8, RPLP0, RPLP1,
RPLP2, RPN1, RPN2, RPP30, RPP38, RPRD1B, RPS10, RPS11, RPS12, RPS13, RPS14, RPS15, RPS15A, RPS16, RPS17, RPS18, RPS19, RPS2, RPS20, RPS21, RPS23, RPS24, RPS25, RPS26, RPS27,
RPS27L, RPS28, RPS29, RPS3, RPS3A, RPS4X, RPS4Y1, RPS4Y2, RPS5, RPS6, RPS6KA1, RPS6KA2, RPS6KA3, RPS6KA4, RPS6KA5, RPS6KA6, RPS6KB2, RPS7, RPS8, RPS9, RPSA, RPTN, RRAS, RRAS2, RRBP1,
RRM1, RRP1, RRP12, RRS1, RSF1, RSL1D1, RSU1, RTCA, RTCB, RTN3, RTN4, RTRAF, RUFY1, RUVBL1, RUVBL2, RXRB, S100A10, S100A11, S100A7, S100A8, S100A9, SACK1H, SACM1L, SAFB, SAFB2,
SAG, SAMHD1, SAR1A, SAR1B, SARNP, SARS1, SART1, SART3, SCAF4, SCAF8, SCAI, SCAMP1, SCAMP2, SCAMP3, SCAMP4, SCAP, SCARB2, SCCPDH, SCD, SCFD1, SCFD2, SCO2, SCP2, SCRIB, SCYL1,
SCYL2, SDAD1, SDC3, SDF2L1, SDF4, SDHA, SEC22B, SEC23A, SEC23B, SEC24B, SEC24C, SEC31A, SEC31B, SEC61A1, SEC61B, SEC61G, SEC63, SEH1L, SEL1L, SELENBP1, SENP3, SENP7, SEPTIN10, SEPTIN11, SEPTIN14,
SEPTIN2, SEPTIN7, SEPTIN8, SEPTIN9, SERBP1, SERPINA12, SERPINB1, SERPINB12, SERPINB3, SERPINB6, SERPINB8, SERPINH1, SERTAD1, SERTAD2, SERTAD4, SET, SETD3, SETDB1, SETX, SF3A1, SF3A2, SF3A3, SF3B1, SF3B2, SF3B3,
SF3B4, SF3B5, SFI1, SFMBT1, SFPQ, SFT2D2, SFT2D3, SFXN1, SFXN3, SGK1, SGK3, SGO1, SGO2, SGPL1, SGTA, SH2D3A, SH3BP1, SH3GL2, SH3GLB1, SH3GLB2, SHB, SHC1, SHD, SHMT1, SHMT2,
SHOC2, SHROOM3, SIGMAR1, SIK2, SIK3, SIN3A, SIRT1, SIRT7, SKA1, SKA2, SKA3, SKI, SKP1, SLC16A1, SLC16A3, SLC1A3, SLC1A5, SLC25A1, SLC25A10, SLC25A11, SLC25A12, SLC25A13, SLC25A18, SLC25A19, SLC25A21,
SLC25A22, SLC25A24, SLC25A3, SLC25A33, SLC25A4, SLC25A5, SLC25A6, SLC27A2, SLC27A4, SLC2A1, SLC30A9, SLC37A4, SLC39A7, SLC3A2, SLC7A5, SLIRP, SLIT2, SLK, SLTM, SMAD2, SMAD4, SMARCA1, SMARCA2, SMARCA4, SMARCA5,
SMARCAD1, SMARCB1, SMARCC1, SMARCC2, SMARCD1, SMARCE1, SMC1A, SMC2, SMC3, SMC4, SMCHD1, SMG1, SMG6, SMN2, SMPD4, SMU1, SMURF1, SMURF2, SNAP23, SNAP29, SNAPC4, SNAPIN, SND1, SNF8, SNPH,
SNRNP200, SNRNP27, SNRNP40, SNRNP70, SNRPA, SNRPA1, SNRPB, SNRPB2, SNRPC, SNRPD1, SNRPD2, SNRPD3, SNRPE, SNRPF, SNRPG, SNTB2, SNU13, SNUPN, SNW1, SNX1, SNX12, SNX13, SNX14, SNX15, SNX17,
SNX2, SNX27, SNX3, SNX4, SNX5, SNX6, SNX7, SNX8, SNX9, SORBS1, SOX15, SP1, SPAG17, SPAG5, SPATA7, SPATS2L, SPC24, SPC25, SPECC1L, SPEN, SPG7, SPIN1, SPIN3, SPINDOC, SPR,
SPRTN, SPTAN1, SPTBN1, SPTLC1, SPTLC2, SQOR, SQSTM1, SRC, SRCAP, SREK1, SRI, SRM, SRP14, SRP19, SRP54, SRP68, SRP72, SRP9, SRPK1, SRPK2, SRPRA, SRPRB, SRPX, SRRM1, SRRM2,
SRRT, SRSF1, SRSF10, SRSF11, SRSF2, SRSF3, SRSF4, SRSF5, SRSF6, SRSF7, SRSF9, SSB, SSBP1, SSH1, SSR1, SSR3, SSR4, SSRP1, SSUH2, ST13, ST13P4, STAB1, STAG1, STAG2, STAM,
STAMBPL1, STARD10, STARD5, STARD7, STAT1, STAT2, STAT3, STAT4, STAT5A, STAT5B, STAT6, STAU1, STBD1, STEAP3, STIP1, STK10, STK16, STK24, STK3, STK33, STK38, STK39, STK4, STOM, STOML2,
STON2, STRAP, STRBP, STRN3, STT3A, STT3B, STUB1, STX12, STX16, STX17, STX18, STX3, STX4, STX5, STX7, STXBP2, STXBP3, STXBP5, SUB1, SUCLA2, SUCLG1, SUGP2, SUGT1, SUMO1, SUMO2,
SUMO3, SUN2, SUPT16H, SUPT4H1, SUPT5H, SUPT6H, SUPV3L1, SURF4, SUV39H1, SUV39H2, SUZ12, SV2A, SWAP70, SYK, SYMPK, SYNCRIP, SYNE1, SYNE2, SYNGR1, SYNJ2BP, TAB1, TACC2, TADA2A, TAF12, TAF15,
TAF5L, TAF9, TAGLN2, TALDO1, TANC2, TANK, TAOK1, TAOK3, TAP1, TAP2, TARDBP, TARS1, TARS2, TBC1D1, TBC1D10B, TBC1D15, TBC1D17, TBC1D2B, TBC1D4, TBC1D9B, TBCD, TBK1, TBKBP1, TBL1XR1, TBL2,
TCERG1, TCF7L2, TCOF1, TCP1, TDRD5, TEC, TECR, TELO2, TFAM, TFB2M, TFDP1, TFDP2, TFE3, TFG, TFPI, TFRC, TGFBRAP1, TGM1, TGM2, TGM3, THAP1, THBS1, THOC1, THOC2, THOC6,
THRAP3, THUMPD1, TIA1, TIAL1, TIMM10, TIMM13, TIMM23, TIMM44, TIMM50, TIMMDC1, TJP1, TJP2, TKFC, TKT, TLN1, TLN2, TM9SF1, TM9SF2, TM9SF4, TMC1, TMED1, TMED10, TMED2, TMED9, TMEM109,
TMEM160, TMEM161A, TMEM205, TMEM214, TMEM33, TMOD2, TMOD3, TMPO, TMX1, TNFAIP2, TNFAIP8, TNFRSF10D, TNIK, TNK1, TNK2, TNPO1, TNPO2, TNPO3, TNRC6B, TNS2, TNXB, TOE1, TOM1, TOMM22, TOMM70,
TOP1, TOP2A, TOPORS, TOR1AIP1, TOX4, TP53, TP53BP1, TP53BP2, TP53I3, TPD52, TPD52L2, TPI1, TPM1, TPM3, TPP1, TPR, TPT1, TPX2, TRA2A, TRA2B, TRAF6, TRAFD1, TRAP1, TRAPPC3, TRAPPC4,
TRAPPC5, TRIM21, TRIM23, TRIM24, TRIM25, TRIM29, TRIM33, TRIM41, TRIM45, TRIM5, TRIM6, TRIP12, TRIP13, TRMT112, TRMT1L, TRMT2A, TRMT6, TRMT61A, TRPV4, TRRAP, TRUB1, TSC1, TSG101, TSLIG2, TSLIG3A,
TSLIG3B, TSN, TSPAN8, TSR1, TSR2, TTBK2, TTC1, TTC19, TTC27, TTC39B, TTI1, TTK, TTLL12, TTN, TUBA1A, TUBA1B, TUBA1C, TUBA3C, TUBA3E, TUBA4A, TUBA8, TUBAL3, TUBB, TUBB1, TUBB2A,
TUBB2B, TUBB3, TUBB4A, TUBB4B, TUBB6, TUBB8, TUBG1, TUBGCP2, TUBGCP3, TUBGCP4, TUFM, TUT4, TWF1, TXLNA, TXLNG, TXN, TYK2, TYMS, U2AF1, U2AF2, U2SURP, UBA1, UBA5, UBA52, UBA7,
UBAP2L, UBB, UBC, UBD, UBE2C, UBE2D1, UBE2D2, UBE2D3, UBE2E1, UBE2E2, UBE2H, UBE2I, UBE2L3, UBE2M, UBE2N, UBE2NL, UBE2O, UBE2Q1, UBE2S, UBE2U, UBE3C, UBL4A, UBL5, UBN1, UBP1,
UBQLN1, UBQLN2, UBR2, UBR4, UBR5, UBXN1, UCHL3, UCHL5, UCK2, UFL1, UGDH, UHRF1, ULK3, UMPS, UNC45A, UNC80, UNC93B1, UPF1, UPF2, UQCRC1, UQCRC2, URGCP, USE1, USH1C, USO1,
USP10, USP15, USP24, USP39, USP48, USP7, USP8, USP9X, UTP14A, UTP18, UTP23, UTP3, UTRN, VAC14, VAMP3, VAMP7, VAMP8, VAPA, VAPB, VARS1, VARS2, VASP, VAT1, VAV2, VCAM1,
VCL, VCP, VDAC1, VDAC2, VHL, VIM, VIPAS39, VPS11, VPS16, VPS18, VPS25, VPS26A, VPS28, VPS29, VPS33A, VPS33B, VPS35, VPS36, VPS37B, VPS39, VPS45, VPS4A, VPS4B, VPS51, VPS52,
VPS54, VRK1, VSIG8, VSNL1, VTA1, VTI1A, WAPL, WASF2, WASH2P, WASHC2A, WASHC2C, WASHC3, WASHC4, WASHC5, WASL, WBP2, WDFY1, WDFY3, WDR1, WDR11, WDR18, WDR26, WDR33, WDR36, WDR48,
WDR5, WDR6, WDR62, WDR77, WEE1, WIZ, WLS, WNK1, WRAP73, WRN, WRNIP1, XPNPEP3, XPO1, XPO4, XPO5, XPO6, XPO7, XPOT, XRCC1, XRCC4, XRCC5, XRCC6, XRN1, XRN2, YAE1,
YARS1, YARS2, YBEY, YBX1, YBX3, YEATS4, YES1, YIF1A, YKT6, YLPM1, YME1L1, YTHDC2, YTHDF1, YTHDF2, YTHDF3, YWHAB, YWHAE, YWHAG, YWHAH, YWHAQ, YWHAZ, YY1, ZBED4, ZBTB1, ZBTB7C,
ZC3H11A, ZC3H15, ZC3H4, ZC3HAV1, ZC3HC1, ZCCHC3, ZCCHC8, ZFP1, ZFP57, ZFP82, ZFP91, ZFPL1, ZFR, ZFYVE1, ZMPSTE24, ZMYM3, ZNF10, ZNF121, ZNF124, ZNF133, ZNF140, ZNF148, ZNF16, ZNF195, ZNF197,
ZNF2, ZNF207, ZNF224, ZNF227, ZNF250, ZNF256, ZNF264, ZNF274, ZNF280D, ZNF281, ZNF283, ZNF300, ZNF302, ZNF324, ZNF324B, ZNF326, ZNF331, ZNF350, ZNF354A, ZNF382, ZNF420, ZNF45, ZNF460, ZNF462, ZNF483,
ZNF496, ZNF518A, ZNF552, ZNF566, ZNF568, ZNF569, ZNF585A, ZNF585B, ZNF620, ZNF625, ZNF638, ZNF649, ZNF670, ZNF688, ZNF689, ZNF724, ZNF74, ZNF747, ZNF764, ZNF773, ZNF787, ZNF8, ZNF829, ZNFX1, ZNG1F,
ZRANB2, ZW10, ZWILCH, ZWINT, ZYX

Set: TRIM28
tripartite motif containing 28. The protein encoded by this gene mediates transcriptional control by interaction with the Kruppel-associated box repression domain found in many transcription factors. The protein localizes to the nucleus and is thought to associate with specific chromatin regions. The protein is a member of the tripartite motif family. This tripartite motif includes three zinc-binding domains, a RING, a B-box type 1 and a B-box type 2, and a coiled-coil region. [provided by RefSeq, Jul 2008] (NCBI Entrez Gene Database, 10155)
Link: http://www.ncbi.nlm.nih.gov/gene/10155
